Disease: autoimmune disease of the nervous system
Species: Danio rerio
Database: Alliance of Genome Resources disease annotations
Description: An autoimmune disease affecting the nervous system.
Identifier: DOID:438
Synonyms: autoimmune disorders of the nervous system; autoimmune nervous system diseases; autoimmune nervous system disorder; nervous system autoimmune disorders; Nervous System Immune Diseases; nervous system immune disorders
Parent terms: is a autoimmune disease; is a nervous system disease
Child terms with annotated genes: Aicardi-Goutieres syndrome (8); autoimmune disease of central nervous system (194); autoimmune disease of eyes, ear, nose and throat (28); autoimmune disease of peripheral nervous system (82); Vogt-Koyanagi-Harada disease (15); Stiff-Person syndrome (4); polyradiculoneuropathy (16); central nervous system vasculitis (46)
Evidence codes: IEA electronic annotation

Associated genes (4):
- aldoca (aldolase, fructose-bisphosphate C, a): implicated via orthology, IEA based on ALDOC (Hsa)
- aldocb (aldolase, fructose-bisphosphate C, b): implicated via orthology, IEA based on ALDOC (Hsa)
- anxa5a (annexin A5a): implicated via orthology, IEA based on ANXA5 (Hsa)
- anxa5b (annexin A5b): implicated via orthology, IEA based on ANXA5 (Hsa)

Further genes annotated to more specific terms (268):
mhc1uba, cxcl8a, crp5, cav1, tlr4ba, c3a.4, cacna1ba, tap2t, prf1.2, mbpa, hsp90ab1, mhc2dgb, acanb, ifng1, cd59a, mhc2dab, crp7, tshr, mt-atp6, zgc:174154, mhc1uma, cnp, pla2g7, rnaseh2c, mhc2d8.45b1,
mmp2, gli1, igf2a, fas, kif5aa, crp4, chrm1a, vdrb, cd40lg, prf1.9, sox2, hbl4, mhc2dga, apoa1a, esr2a, adipoqb, chrm1b, havcr1, mhc1zca, ctsl.1, crp6, chrna1, cmpk2, c3a.1, trak1b,
tnfa, chia.2, il1b, il4, trak1a, hdac1, grna, pvrl2l, slc11a2, cxcr3.1, chatb, ccl35.1, rhoaa, psmb9a, il21r.1, c6.1, il10, il4r.1, elna, gc, icam3, nog3, ctsba, cxcr3.2, kif1aa,
chia.3, serpine1, adrb2a, apoa1b, adar, mhc1zda, ifng1r, col1a1a, gdnfb, il23r, prf1.7, myog, chia.4, hbl2, grm8a, prf1.1, cacna1aa, gstt1b, ctss2.1, itgb2, il15, lrch1, mt-nd1, ctss1, mhc1zba,
stat4, m17, il2rb, vdra, ctsbb, plp1a, gstt1a, gad2, b4galt6, ccl35.2, cst3, prkn, cahz, jag1a, hcrt, shhb, ciita, ly97.3, prf1.5, cd36, mmp9, tap2a, zgc:123107, sh2d7, igf2b,
esr2b, mhc1zja, rgma, grm8b, adipoqa, gstp1.1, il13, zgc:174153, ccl38.1, ngfra, apoa4a, il21, dld, grnb, rhoac, shha, samhd1a, apcs, chata, mhc1zea, padi2, cxcr3.3, mhc2daa, apoa4b.3, acana,
tap2c, bdnf, ctss2.2, gstp1.2, pmp22a, cd28, prf1.3, cat, hsd17b4, il4r.2, col1a1b, mmp19, ccr2, ccr11.1, pparg, elnb, ptprc, nefla, plex9.2, ndufs2, mfge8b, pmp22b, cfhl1, s100b, zgc:174855,
phactr2, ptpn22, il6, il17a/f1, ngfrb, ache, prf1.6, adrb2b, jag1b, arpc5b, gstm.2, rhocb, igfbp3, rnaseh2b, mhc1zfa, cxcl8b.1, rapsn, faslg, kif1ab, spp1, ly97.2, musk, gabra3, chia.1, il1fma,
ccl38.6, lsm11, ctslb.4, si:dkey-239j18.2, plp1b, mmp30, crhb, chia.5, cspg4, cfbl, si:busm1-194e12.8, ctssl, hbl1, si:cabz01093077.1, c3a.2, cd86, cfh, ifnphi3, ifih1, mt-nd2, ctsla, nog1, gdnfa, cacna1bb, mbpb,
rhoab, klc1b, kif5ab, gstm.1, il21r.2, h6pd, bfb, aire, tnfb, hspa8, arpc5a, igf1, si:ch211-226m16.2, agt, irf5, mhc2dbb, mfge8a, b4galt5, tnfrsf1a, polg, mbl2, cfhl2, il17a/f3, apoa4b.2, psmb9b,
cacna1ab, neflb, apoc2, mag, klc1a, cd40, im:7151449, mhc2dcb, aqp4, rnaseh2a, cxcl8b.3, dla, crp3, clec16a, nod2, apoa4b.1, kif1b, edn1
